# HP_HOFFMANN_SIGN

Organism: Homo sapiens
Source: MSigDB 2026.2.Hs, Human Phenotype Ontology

Hoffmann sign. A Hoffmann test is performed by flicking the fingernail of the long finger, from dorsal to volar, on each hand while the hand was supported by the examiner's hand. The test was done with the neck in the neutral position and then with the neck maximally forward flexed. Any flexion of the ipsilateral thumb and/or index finger was interpreted as a positive test. [PMID:11813951, PMID:20229121]

Members (44):
VAPB, ALDH18A1, COQ4, ERBB4, SQSTM1, FIG4, TREM2, TBK1, NEFH, VCP, BCAT2, MATR3, DAO, COQ7, NEK1, CHP1, GALC, FUS, CFAP410, OPTN, DCTN1, ABCD1, LRP12, SOD1, ANXA11,
HNRNPA1, TARDBP, ERLIN1, ATXN2, PI4KA, PFN1, CHCHD10, UCHL1, SPG7, TAF15, PRPH, GLT8D1, UBQLN2, GLE1, ANG, CHMP2B, REEP2, UNC13A, CCNF

Exact source: HP:0031993
